Benign symmetrical lipomatosis
Homo sapiens, Enrichr library DisGeNET

Set type: genes associated with a disease
Resource: https://www.disgenet.org

Genes (12):
MEN1, PIK3CA, PIK3CG, HMGA2, PNPLA6, CEL, MFN2, PTEN, PIK3CB, HNF1B, PIK3CD, MTOR
